GO term: core promoter sequence-specific DNA binding
Species: Xenopus tropicalis
Database: Gene Ontology annotations
Description: Binding to a sequence of DNA that is part of a core promoter region. The core promoter is composed of the transcription start site and binding sites for the RNA polymerase and the basal transcription machinery. The transcribed region might be described as a gene, cistron, or operon.
Identifier: GO:0001046
Parent terms: is a transcription cis-regulatory region binding
Child terms with annotated genes: RNA polymerase II core promoter sequence-specific DNA binding (1); RNA polymerase I core promoter sequence-specific DNA binding (4)
Aspect: molecular function
Evidence codes: IBA biological aspect of ancestor

Genes annotated directly (2):
- snapc3 (small nuclear RNA activating complex polypeptide 3): contributes to, IBA
- drap1 (DR1-associated protein 1 (negative cofactor 2 alpha)): enables, IBA

Further genes annotated to more specific terms (5):
- taf1c (TATA-box binding protein associated factor, RNA polymerase I subunit C)
- taf1b (TATA-box binding protein associated factor, RNA polymerase I, B)
- gtf2b (general transcription factor 2B)
- ubtf (upstream binding transcription factor)
- LOC101734916 (nucleolar transcription factor 1-A)
